Diabetic Amyotrophy
Homo sapiens, DisGeNET, curated associations

UMLS: C0271685
Class: Disease or Syndrome

Associated genes (14):
- CASP3 (caspase 3): score 0.30; CTD; 1 papers
- CAT (catalase): score 0.30; CTD; 1 papers
- CHRM2 (cholinergic receptor muscarinic 2): score 0.30; CTD; 1 papers
- GRM5 (glutamate metabotropic receptor 5): score 0.30; CTD; 1 papers
- HGF (hepatocyte growth factor): score 0.30; CTD; 1 papers
- INSR (insulin receptor): score 0.30; CTD; 1 papers
- LEPR (leptin receptor): score 0.30; CTD; 1 papers
- MME (membrane metalloendopeptidase): score 0.30; CTD; 1 papers
- MMP2 (matrix metallopeptidase 2): score 0.30; CTD; 1 papers
- MMP9 (matrix metallopeptidase 9): score 0.30; CTD; 1 papers
- NTF3 (neurotrophin 3): score 0.30; CTD; 1 papers
- SGK1 (serum/glucocorticoid regulated kinase 1): score 0.30; CTD; 1 papers
- TGFB1 (transforming growth factor beta 1): score 0.30; CTD; 1 papers
- TLR4 (toll like receptor 4): score 0.30; CTD; 1 papers
